primary ciliary dyskinesia 22
Homo sapiens, Alliance of Genome Resources disease annotations

A primary ciliary dyskinesia that is characterized by autosomal recessive inheritance with outer and inner dynein arm defect, recurrent respiratory infections, persistent rhinosinusitis, otitis media, chronic cough, variable presence of situs abnormalities, and has material basis in homozygous or compound heterozygous mutation in the ZMYND10 gene on chromosome 3p21.

Identifier: DOID:0110597
Synonyms: CILD22; primary ciliary dyskinesia 22, with or without situs inversus; ZMYND10-RELATED CONDITION
Parent terms: is a primary ciliary dyskinesia
Evidence codes: IAGP association of genotype and phenotype; IEA electronic annotation

Associated genes (1):
- ZMYND10 (zinc finger MYND-type containing 10): implicated via orthology, IEA based on Zmynd10 (Mmu) | implicated, IAGP
